Organism: Homo sapiens
Source: Harmonizome dataset GeneRIF Biological Term Annotations
Set type: biological term
Association: gene-biological term associations from literature-supported statements describing functions of genes
Measurement: association by literature curation

Genes (8):
- CFLAR (CASP8 and FADD like apoptosis regulator)
- ITCH (itchy E3 ubiquitin protein ligase)
- RAD51 (RAD51 recombinase)
- SERPINA1 (serpin family A member 1)
- TNFRSF9 (TNF receptor superfamily member 9)
- TNFSF10 (TNF superfamily member 10)
- TNFSF9 (TNF superfamily member 9)
- TP53 (tumor protein p53)

Gene set: saha
